H3K9ac_IMR90 (part 1 of 2)
Homo sapiens, Harmonizome dataset Roadmap Epigenomics Histone Modification Site Profiles

Set type: histone modification site profile
Association: gene-histone modification site profile associations by modification of histone near gene in cell or tissue
Measurement: histone DNA-binding by ChIP-seq

Genes (5404):
A2M, AADAT, AAGAB, AAMDC, AAR2, AARS1, AARSD1, AASDHPPT, AASS, ABAT, ABCA11P, ABCA2, ABCA5, ABCA6, ABCA7, ABCA8, ABCB7, ABCB8, ABCD2, ABCD3, ABCE1, ABCF3, ABCG1, ABCG2, ABHD12,
ABHD14A, ABHD14A-ACY1, ABHD14B, ABHD17B, ABHD17C, ABHD18, ABHD6, ABI3, ABITRAM, ABL1, ABL2, ABLIM2, ABRACL, ABRAXAS1, ABTB1, ABTB2, ACAA2, ACACA, ACAD11, ACAD8, ACAD9, ACADS, ACAT1, ACAT2, ACCS,
ACER2, ACER3, ACO2, ACOT1, ACOT13, ACOT4, ACOT7, ACOT8, ACOX3, ACP1, ACP3, ACP6, ACSF2, ACSL1, ACSM3, ACSS1, ACSS2, ACSS3, ACTR10, ACTR2, ACVR1, ACVR2A, ACYP2, ADAM17, ADAM22,
ADAM23, ADAMTS3, ADAMTS6, ADAMTSL1, ADAMTSL5, ADAT2, ADAT3, ADCK1, ADCK2, ADCY3, ADGB, ADGRG6, ADH5, ADIPOR2, ADISSP, ADK, ADNP, ADO, ADPRH, ADPRM, ADRA1B, ADSS1, AEBP1, AFAP1L1, AFDN-DT,
AFG1L, AFG2B, AFG3L2, AFTPH, AGBL2, AGBL3, AGBL5, AGFG2, AGGF1, AGK, AGL, AGPAT5, AGPS, AGTR1, AHCTF1, AHCYL2, AHI1-DT, AHSA1, AIDA, AIFM1, AIMP2, AIP, AK3, AK7, AK8,
AK9, AKAP1, AKAP10, AKAP13, AKAP5, AKAP7, AKAP8, AKAP9, AKIRIN1, AKR1C1, ALDH3A2, ALDH5A1, ALDH6A1, ALDH9A1, ALDOA, ALDOC, ALG10, ALG10B, ALG11, ALG12, ALG14, ALG2, ALG3, ALG5, ALG8,
ALKBH1, ALKBH3, ALKBH5, ALKBH6, ALPL, ALYREF, AMACR, AMDHD1, AMER1, AMMECR1L, AMN1, AMOT, AMT, AMZ2P1, ANAPC1, ANAPC10, ANAPC11, ANAPC2, ANAPC4, ANAPC7, ANGEL2, ANGPT1, ANK2, ANKDD1A, ANKEF1,
ANKH, ANKHD1, ANKHD1-EIF4EBP3, ANKIB1, ANKLE2, ANKMY2, ANKRA2, ANKRD10, ANKRD13C, ANKRD13D, ANKRD16, ANKRD17, ANKRD18B, ANKRD26, ANKRD27, ANKRD28, ANKRD29, ANKRD31, ANKRD36, ANKRD36B, ANKRD37, ANKRD39, ANKRD40, ANKRD42, ANKRD44,
ANKRD46, ANKRD49, ANKS3, ANKZF1, ANO1, ANTXRL, ANXA3, ANXA4, ANXA7, AOX1, AP1AR, AP1M1, AP1S2, AP1S3, AP3B1, AP3M1, AP3S2, AP4E1, AP4M1, AP5Z1, APAF1, APBA1, APBA3, APBB2, APBB3,
APEX1, APEX2, APH1B, APIP, APLF, APLP1, APLP2, APMAP, APOBEC3B, APOBEC3G, APOO, APOOL, AQP11, AQP3, AQR, ARAP3, ARB2A, AREL1, ARF1, ARF3, ARFGAP2, ARFGEF1, ARFGEF2, ARFIP1, ARFIP2,
ARG2, ARGLU1, ARHGAP11A, ARHGAP11B, ARHGAP12, ARHGAP18, ARHGAP22, ARHGAP23, ARHGAP24, ARHGAP26, ARHGAP44, ARHGAP45, ARHGAP5, ARHGAP6, ARHGEF10, ARHGEF10L, ARHGEF18, ARHGEF28, ARHGEF3, ARHGEF37, ARHGEF40, ARHGEF9, ARID3B, ARID4A, ARID4B,
ARID5B, ARIH2, ARK2N, ARL14EP, ARL15, ARL16, ARL2, ARL2-SNX15, ARL2BP, ARL4A, ARL6, ARL6IP6, ARMC10, ARMC2, ARMC6, ARMCX1, ARMH4, ARPC4, ARPC4-TTLL3, ARPIN, ARPIN-AP3S2, ARRDC2, ARSA, ARSG, ARSI,
ARSL, AS3MT, ASAH1, ASAH2B, ASAP3, ASB1, ASB13, ASB16, ASB16-AS1, ASB2, ASB3, ASB7, ASB8, ASF1A, ASH1L, ASH2L, ASPHD2, ASPSCR1, ASRGL1, ASTE1, ASXL2, ASXL3, ATAD1, ATAD2B, ATAD3A,
ATAD3B, ATE1, ATF2, ATF5, ATF6, ATF6B, ATF7IP2, ATG10, ATG13, ATG14, ATG16L2, ATG3, ATG4C, ATG4D, ATG5, ATG9A, ATIC, ATM, ATOSB, ATP10D, ATP11A, ATP13A2, ATP1B3, ATP23, ATP5MC1,
ATP5ME, ATP5MJ, ATP5MK, ATP5PD, ATP5PF, ATP5PO, ATP6AP2, ATP6V0A1, ATP6V0A2, ATP6V0E1, ATP6V1D, ATP6V1E1, ATP6V1G1, ATP6V1G2, ATP7B, ATP8A1, ATP8B2, ATP8B3, ATP8B4, ATP9A, ATP9B, ATPAF1, ATPAF2, ATR, ATRAID,
ATRIP, ATRNL1, ATXN7L1, ATXN7L2, AUNIP, AUP1, AURKA, AURKB, AUTS2, AVEN, AXDND1, AXIN1, AZI2, AZIN1, B3GALNT1, B3GALNT2, B3GNT4, B3GNT9, B4GALNT4, B4GALT5, BABAM1, BABAM2, BACC1, BACH2, BAD,
BAG1, BAG4, BAG5, BAHD1, BAIAP2, BAIAP2L1, BANF1, BANK1, BAP1, BASP1, BATF2, BATF3, BBIP1, BBOF1, BBS1, BBS12, BBS2, BBS4, BBS5, BBS7, BBS9, BCAM, BCAP29, BCAS2, BCAS3,
BCAT2, BCCIP, BCKDHA, BCKDHB, BCL2, BCL2A1, BCL2L12, BCL9, BCO1, BCO2, BCS1L, BDH2, BDP1, BEAN1, BEND5, BEX4, BICD1, BIRC2, BIRC5, BLM, BLMH, BLOC1S2, BLOC1S5, BLOC1S5-TXNDC5, BLOC1S6,
BLTP2, BLTP3A, BLVRA, BLVRB, BLZF1, BMAL1, BMAL2, BMP2, BMPER, BMPR1B, BMS1, BMS1P4, BNIP1, BOD1L1, BOLA1, BOLA3, BOLA3-DT, BORA, BPGM, BPHL, BPNT1, BRAF, BRAP, BRCC3, BRD8,
BRF1, BRK1, BRMS1L, BROX, BRPF1, BRPF3, BRWD1, BSCL2, BSDC1, BSN-DT, BST1, BTBD10, BTBD7, BTBD8, BTBD9, BTD, BTF3, BTF3L4, BTN2A3P, BTN3A1, BTN3A2, BTN3A3, BUD13, BUD31, BZW1,
C10orf67, C10orf88, C11orf52, C11orf58, C11orf65, C11orf71, C12orf43, C12orf60, C14orf119, C14orf39, C14orf93, C15orf40, C16orf46, C16orf95, C17orf100, C17orf67, C18ORF21, C18orf54, C19orf12, C19orf38, C19orf44, C19orf48P, C1D, C1GALT1, C1GALT1C1,
C1orf115, C1orf174, C1orf21, C1orf53, C1orf54, C1orf56, C1orf74, C1QBP, C1QL1, C1QTNF1, C1QTNF2, C1R, C1RL, C21orf58, C22orf23, C22orf39, C2CD3, C2CD5, C2orf42, C2orf69, C2orf76, C3, C3orf18, C3orf38, C4orf46,
C4orf51, C5orf15, C5orf22, C5orf34, C5orf46, C5orf63, C6orf120, C6orf52, C6orf62, C6orf89, C7orf25, C8orf33, C8orf48, C9orf163, C9orf40, C9orf43, C9orf72, CA11, CA13, CA14, CAAP1, CAB39L, CABCOCO1, CACFD1, CACHD1,
CACNA1A, CACNA1C, CACNA2D1, CACNB2, CACTIN, CADM4, CADPS2, CAGE1, CALCRL, CAMK1, CAMK1D, CAMK2N2, CAMK4, CAMKMT, CAMLG, CAMSAP1, CAMSAP2, CAMTA1, CAMTA2, CAND2, CANX, CAP2, CAPN10, CAPRIN2, CAPS2,
CAPZA1, CARD10, CARD16, CARD8-AS1, CARF, CARM1, CARMIL1, CARMIL3, CASC3, CASD1, CASK, CASP10, CASP12, CASP3, CAST, CASTOR1, CAT, CBFA2T2, CBFB, CBL, CBLB, CBLL1, CBR4, CBX2, CBX3,
CBX7, CBY1, CC2D1A, CC2D2A, CC2D2B, CCDC102A, CCDC110, CCDC117, CCDC121, CCDC122, CCDC124, CCDC13, CCDC134, CCDC136, CCDC137, CCDC138, CCDC15, CCDC150, CCDC159, CCDC163, CCDC167, CCDC169, CCDC169-SOHLH2, CCDC171, CCDC178,
CCDC180, CCDC181, CCDC184, CCDC191, CCDC22, CCDC24, CCDC28A, CCDC28B, CCDC3, CCDC34, CCDC38, CCDC39, CCDC43, CCDC59, CCDC6, CCDC62, CCDC66, CCDC68, CCDC7, CCDC74A, CCDC74B, CCDC80, CCDC81, CCDC82, CCDC83,
CCDC92, CCDC93, CCDC97, CCN1, CCN3, CCND3, CCNE2, CCNF, CCNG1, CCNH, CCNK, CCNQ, CCNT2, CCNYL1, CCPG1, CCT2, CCT3, CCT5, CCT6A2P, CCT6B, CCZ1, CCZ1B, CD109, CD164, CD302,
CD320, CD47, CD58, CD9, CD99L2, CD99P1, CDADC1, CDC14A, CDC14B, CDC20B, CDC23, CDC26, CDC37L1, CDC40, CDC42BPB, CDC42SE2, CDC5L, CDC7, CDCA2, CDCA5, CDCA7, CDCA7L, CDHR2, CDHR4, CDIN1,
CDK11A, CDK11B, CDK13, CDK19, CDK5RAP1, CDK5RAP2, CDK8, CDKAL1, CDKL5, CDKN2AIP, CDKN3, CDPF1, CDS1, CDT1, CDYL2, CEBPZ, CELF1, CENATAC, CENPC, CENPE, CENPF, CENPH, CENPK, CENPL, CENPN,
CENPO, CENPP, CENPQ, CENPW, CEP104, CEP112, CEP126, CEP131, CEP135, CEP152, CEP162, CEP164, CEP170, CEP19, CEP192, CEP250, CEP290, CEP295, CEP350, CEP41, CEP43, CEP44, CEP57, CEP68, CEP70,
CEP72, CEP78, CEP83, CEP85, CERCAM, CERS4, CERS5, CERS6, CES2, CETN2, CETN3, CFAP161, CFAP206, CFAP20DC, CFAP210, CFAP263, CFAP299, CFAP300, CFAP36, CFAP410, CFAP418, CFAP43, CFAP44, CFAP46, CFAP52,
CFAP53, CFAP57, CFAP58, CFAP61, CFAP69, CFAP70, CFAP91, CFDP1, CFH, CFL1P1, CFLAR, CFLAR-AS1, CGAS, CGGBP1, CGN, CGRRF1, CH25H, CHAC2, CHAF1A, CHAF1B, CHCHD10, CHCHD2, CHCHD3, CHD6, CHD8,
CHERP, CHFR, CHIC1, CHIC2, CHKB, CHKB-CPT1B, CHLSN, CHM, CHMP1A, CHN1, CHPT1, CHRAC1, CHRDL2, CHRNA5, CHST14, CHST2, CHTF18, CHTF8, CHUK, CIAO2B, CIAPIN1, CIB2, CIMAP1C, CIMAP3, CIMIP2A,
CIMIP6, CIP2A, CIPC, CIRSR, CISD2, CIT, CITED4, CIZ1, CKAP5, CLASP1, CLBA1, CLCC1, CLCN2, CLCN4, CLCN5, CLCN7, CLDN1, CLDN12, CLEC2B, CLGN, CLMB, CLMP, CLNS1A, CLOCK, CLP1,
CLPTM1L, CLSTN1, CLSTN3, CLUHP3, CLYBL, CMAS, CMC1, CMC2, CMC4, CMPK1, CMSS1, CMTM4, CMTM5, CMTR1, CNEP1R1, CNIH1, CNKSR2, CNOT1, CNOT6L, CNOT8, CNOT9, CNPY2, CNPY4, CNTLN, CNTROB,
COA1, COA3, COA6, COA8, COBLL1, COG5, COG8, COL14A1, COL15A1, COL16A1, COL21A1, COL24A1, COL27A1, COL4A1, COL4A2, COL4A6, COL6A4P1, COL7A1, COLCA1, COLEC10, COMMD1, COMMD10, COMMD2, COMMD3, COMMD3-BMI1,
COMMD4, COMMD9, COP1, COPB1, COPB2, COPG1, COPG2, COPS2, COPS7B, COPS8, COPS9, COPZ1, COQ10B, COQ2, COQ5, COQ6, COQ7, COQ8A, COQ9, CORIN, CORO1A, CORO2A, COX11, COX14, COX15,
COX17, COX20, COX4I1, COX5A, COX5B, COX7A2, COX7C, COXFA4, CPA6, CPAP, CPD, CPE, CPEB1, CPEB3, CPLANE1, CPLANE2, CPNE2, CPSF2, CPSF3, CPSF7, CPT1C, CPTP, CPZ, CRACR2A, CRADD,
CRAT, CRBN, CREB3L4, CREB5, CREBL2, CREG2, CRELD1, CRELD2, CRIPT, CRISPLD1, CROT, CRPPA, CRTC3, CRYL1, CRYZ, CSNK1G1, CSNK2A1, CSNK2A2, CSRP2, CSTF1, CSTF2, CSTF2T, CSTPP1, CTDP1, CTDSP1,
CTDSPL, CTDSPL2, CTH, CTNNA1, CTNNAL1, CTNNBIP1, CTNNBL1, CTNS, CTPS1, CTR9, CTSA, CTSH, CTSK, CTSL, CTSO, CTU1, CTU2, CUTC, CWC15, CWC25, CWC27, CWF19L1, CWF19L2, CXCL1, CXCL2,
CXCL3, CXorf58, CXXC4, CYB5A, CYB5D1, CYB5D2, CYB5R2, CYB5R4, CYB5R5, CYBA, CYBRD1, CYCS, CYFIP1, CYFIP2, CYP1B1, CYP27A1, CYP2R1, CYP2U1, CYRIB, CYSTM1, CYTL1, CZIB, D2HGDH, DAAM2, DAB2IP,
DAP3, DARS2, DAW1, DBF4B, DBI, DBIL5P, DBT, DCAF11, DCAF13, DCAF15, DCAF6, DCDC1, DCHS1, DCK, DCLRE1B, DCP1B, DCTD, DCTN1, DCTN3, DCTN5, DCTN6, DCTPP1, DCUN1D2, DCUN1D4, DDI2,
DDIT3, DDOST, DDX11, DDX11L2, DDX12P, DDX21, DDX23, DDX27, DDX31, DDX46, DDX47, DDX49, DDX5, DDX50, DDX51, DDX52, DDX54, DDX55, DDX59, DDX6, DDX60, DECR1, DECR2, DEF8, DEGS1,
DELE1, DEMA1, DENND2C, DENND5A, DENND5B, DENND6B, DENR, DEPDC1B, DEPDC5, DEPDC7, DERL1, DERL2, DESI1, DET1, DFFB, DGAT2, DGCR6, DGCR6L, DGKI, DGUOK, DHCR7, DHDDS, DHDH, DHFR, DHFR2,
DHODH, DHRS3, DHRS4, DHRS4L1, DHRS4L2, DHRS7, DHTKD1, DHX29, DHX35, DHX38, DHX40, DHX57, DHX58, DHX8, DIAPH1, DIP2B, DIPK1A, DIPK1B, DIS3, DIS3L2, DISC1, DISP1, DKC1, DKFZP434A062, DLD,
DLGAP5, DMAC2, DMAC2L, DMAP1, DMXL1, DNAAF1, DNAAF10, DNAAF11, DNAAF19, DNAAF4-CCPG1, DNAAF8, DNAAF9, DNAH11, DNAH14, DNAH6, DNAH8, DNAI3, DNAI4, DNAI7, DNAJA2, DNAJA3, DNAJB7, DNAJB9, DNAJC10, DNAJC12,
DNAJC17, DNAJC18, DNAJC19, DNAJC22, DNAJC24, DNAJC28, DNAJC3, DNAJC4, DNAL1, DNAL4, DNASE1L1, DNASE2, DNM1, DNM1P46, DNM2, DNM3, DNMBP, DNPH1, DNTTIP2, DOCK10, DOCK6, DOCK7, DOK4, DONSON, DORIP1,
DPAGT1, DPCD, DPH2, DPH3, DPM1, DPM3, DPP4, DPP7, DPP9, DPY19L2, DPY19L2P2, DPY19L3, DPY30, DPYD, DPYSL2, DRAM1, DRAM2, DRC1, DRC2, DRC5, DRG1, DRG2, DRP2, DSCC1, DSN1,
DTD2, DTL, DTNB, DTNBP1, DTWD2, DTX2, DTX3, DTX3L, DUS1L, DUS2, DUS4L, DUSP11, DUSP12, DUSP16, DUSP18, DUSP19, DUSP22, DUSP4, DUSP6, DUSP7, DUSP8, DUT, DXO, DYNC2H1, DYNC2I1,
DYNC2I2, DYNLRB1, DYNLRB2, DYNLT3, DYRK1A, DYRK3, DYSF, DZANK1, DZIP3, E2F1, E2F6, E2F7, E2F8, EAF1, EAF2, EARS2, EBAG9, EBF1, EBF4, EBI3, EBP, ECD, ECE2, ECHDC1, ECHDC2,
ECHDC3, ECI1, ECI2, EDC3, EDEM1, EDEM3, EDF1, EDN1, EEF1A1, EEF1AKMT2, EEF1AKMT3, EEF1B2, EEF1DP3, EEF1G, EEF2KMT, EEFSEC, EEIG2, EFCAB10, EFCAB13, EFCAB14, EFCAB6, EFCAB7, EFHD1, EFHD2, EFL1,
EFNA4, EFNB3, EFR3A, EFS, EGFEM1P, EHHADH, EID2, EID2B, EIF1AD, EIF1B, EIF2B1, EIF2B3, EIF2B4, EIF2B5, EIF2D, EIF2S1, EIF2S3, EIF3G, EIF3H, EIF3J, EIF3K, EIF4B, EIF4E2, EIF4EBP3, EIF4G3,
EIF4H, EIF5, EIF5A2, EIF6, ELAC2, ELAVL1, ELF4, ELMOD1, ELMOD3, ELOA, ELOB, ELOF1, ELOVL3, ELP1, ELP2, ELP3, ELP4, ELP6, EMC3, EMC4, EMC7, EME1, EME2, EMG1, EMILIN1,
EML1, EML5, EMSY, ENDOV, ENGASE, ENO4, ENOX1, ENPP1, ENPP2, ENSA, ENTPD3-AS1, ENTPD5, ENTPD6, ENTPD7, ENTR1, ENY2, EOLA1, EP300, EP400, EPB41L3, EPB41L4A-AS1, EPB41L5, EPC1, EPC2, EPG5,
EPHA3, EPHA4, EPHX2, EPM2A, EPM2AIP1, EPS15, EPS8L3, EPSTI1, ERAL1, ERAP1, ERBB2, ERBB3, ERBIN, ERC1, ERCC2, ERCC3, ERCC6, ERCC6L, ERCC6L2, ERCC6L2-AS1, EREG, ERG28, ERGIC2, ERGIC3, ERI2,
ERI3, ERICH1, ERICH6, ERLEC1, ERLIN2, ERMAP, ERN1, ERO1B, ERP29, ERP44, ERVK13-1, ERVMER34-1, ESM1, ESR2, ESRRA, ESS2, ETF1, ETFA, ETFB, ETFDH, ETFRF1, ETV5, EXD3, EXO5, EXOC2,
EXOC7, EXOC8, EXOSC1, EXOSC5, EXOSC7, EXPH5, EXT2, EXTL3, F10, FAABTP, FAHD1, FAHD2A, FAHD2B, FAIM2, FAM114A2, FAM117B, FAM120B, FAM124A, FAM131B, FAM135A, FAM13B, FAM149A, FAM149B1, FAM151B, FAM156A,
FAM161A, FAM161B, FAM168A, FAM168B, FAM180A, FAM204A, FAM20B, FAM216A, FAM218A, FAM221A, FAM221B, FAM222B, FAM234A, FAM234B, FAM241A, FAM24B, FAM24B-CUZD1, FAM32A, FAM3A, FAM50B, FAM53A, FAM53B, FAM66B, FAM66C, FAM76A,
FAM76B, FAM86C1P, FAM86C2P, FAM86EP, FAM86FP, FAM86HP, FAM91A1, FANCA, FANCI, FANCL, FANK1, FAP, FARP2, FARS2, FARSA, FARSB, FASN, FASTK, FASTKD2, FASTKD3, FASTKD4, FAT4, FAXC, FBF1, FBH1,
FBLN5, FBLN7, FBRSL1, FBXL13, FBXL17, FBXL18, FBXL19-AS1, FBXL20, FBXL3, FBXL4, FBXL6, FBXL9P, FBXO11, FBXO17, FBXO25, FBXO3, FBXO30, FBXO33, FBXO38, FBXO4, FBXO45, FBXO46, FBXO48, FBXO5, FBXO7,
FBXW11, FBXW2, FBXW9, FCF1, FCHO2, FCHSD1, FCHSD2, FCRLA, FCSK, FDPS, FDXACB1, FEM1A, FERMT2, FERRY3, FGF10, FGF14-IT1, FGF22, FGF5, FGFR1OP2, FGGY, FH, FHIP1A, FHIP1B, FHIT, FHOD3,
FICD, FIG4, FIGNL1, FILIP1, FIRRM, FITM2, FKTN, FLCN, FLJ13224, FLJ30679, FLOT2, FLT1, FLT3LG, FLVCR2, FLYWCH2, FMC1, FMN1, FMO5, FMOD, FN3K, FN3KRP, FNBP1, FNBP1L, FNBP4, FNDC4,
FNIP1, FNTA, FNTB, FOS, FOSL2, FOXK2, FOXN2, FOXN3, FOXO1, FOXO4, FOXP1, FOXRED1, FOXRED2, FPGT, FPGT-TNNI3K, FRA10AC1, FRAS1, FRG1, FRG1BP, FRK, FRMPD4, FRS2, FRZB, FSAF1, FTCDNL1,
FTH1, FTO, FTSJ3, FUBP1, FUBP3, FUZ, FXR1, FXYD5, FYCO1, FYRD1, FZD3, FZD8, G0S2, G6PD, GAB1, GAB2, GAB3, GABARAPL2, GALK2, GALM, GALNS, GALNT11, GALNT16, GALNT4, GALT,
GAMT, GAN, GAPVD1, GAR1, GAREM1, GARIN5A, GARRE1, GART, GAS2L3, GAS5, GATAD2A, GATB, GATC, GBGT1, GBP2, GCA, GCC2, GCFC2, GCNT2, GDAP1, GDAP2, GDPD5, GEMIN4, GEMIN8, GEN1,
GET1, GET3, GFER, GFM1, GFOD2, GFOD3P, GFPT1, GFPT2, GFUS, GGACT, GGH, GGPS1, GGT5, GHITM, GHR, GID4, GINS3, GINS4, GIPC1, GIT1, GJA3, GJC3, GKAP1, GLB1, GLE1,
GLI3, GLI4, GLIPR1L2, GLMN, GLMP, GLO1, GLOD4, GLRB, GLT8D1, GLUD1, GLYCTK, GM2A, GMCL2, GMDS, GMEB1, GMEB2, GMFB, GMIP, GMPPA, GMPPB, GMPR, GMPR2, GNAI1, GNAI3, GNAQ,
GNB1, GNG12, GNG3, GNG8, GNL3, GNPAT, GNPTAB, GNPTG, GNS, GOLGA1, GOLGA2, GOLGA8A, GOLGB1, GOLM2, GOLPH3L, GOLT1B, GORAB, GORASP1, GOSR2, GOT1, GPALPP1, GPAM, GPAT3, GPATCH11, GPATCH2,
GPATCH4, GPC1, GPD1L, GPHRA, GPHRB, GPKOW, GPN1, GPN3, GPR137B, GPR137C, GPR153, GPR157, GPR161, GPR173, GPR19, GPR39, GPR63, GPR83, GPRASP1, GPRC5B, GPRIN1, GPS1, GPSM1, GPX4, GPX7,
GPX8, GRAMD1C, GRIPAP1, GRK3, GRK4, GRK6, GRN, GRPEL1, GRTP1, GRWD1, GSDMD, GSK3B, GSS, GSTA4, GSTCD, GSTK1, GSTM2, GSTM4, GSTO2, GSTT2B, GTF2E1, GTF2E2, GTF2F1, GTF2F2, GTF2H1,
GTF2H2C, GTF2H2C_2, GTF2H3, GTF3C1, GTF3C2, GTF3C4, GTF3C5, GTF3C6, GTPBP1, GTPBP10, GTSE1, GTSE1-DT, GUCD1, GUSB, GUSBP1, GUSBP2, GUSBP4, GUSBP5, GXYLT1, H1-10, H1-10-AS1, H2AC14, H2AC20, H2AC25, H2AC6,
H2AZ2, H2BC10, H2BC14, H2BC17, H2BC18, H2BC21, H2BC4, H2BC5, H2BC8, H2BC9, H3-3A, H3C11, H3C6, H3P6, H4C1, H4C15, H4C2, H4C3, H4C8, H6PD, HABP4, HACD1, HACD2, HACD4, HACL1,
HADH, HADHA, HADHB, HAGH, HAP1, HAR1B, HARBI1, HARS2, HAS3, HAUS2, HAUS5, HAUS7, HAX1, HBD, HBP1, HCFC2, HCG11, HCG25, HCST, HDAC1, HDAC11, HDAC3, HDAC4, HDAC6, HDAC8,
HDAC9, HDHD2, HDHD5-AS1, HEATR1, HEATR5B, HEBP1, HEBP2, HECTD1, HECTD4, HECW2, HEG1, HELB, HELQ, HELZ, HELZ2, HENMT1, HEPN1, HERC2P2, HERC3, HES1, HES4, HES6, HES7, HEXA, HEXA-AS1,
HEXD, HFM1, HGS, HGSNAT, HHIPL1, HIBADH, HIGD2A, HIGD2B, HIKESHI, HINFP, HINT1, HIP1, HIP1R, HIPK1, HLA-H, HLCS, HLTF, HMBOX1, HMCES, HMCN1, HMG20B, HMGA1P7, HMGB2, HMGB3, HMGCR,
HMGN1, HNRNPA1L2, HNRNPA2B1, HNRNPH2, HNRNPU, HNRNPUL2, HNRNPUL2-BSCL2, HOMER1, HOMEZ, HOOK3, HP1BP3, HPRT1, HPS1, HPS3, HPS5, HPS6, HR, HRH1, HS1BP3, HS2ST1, HSD17B14, HSD17B7, HSD17B7P2, HSD3B7, HSD52,
HSDL1, HSDL2, HSP90B1, HSPA12A, HSPA13, HSPA14, HSPA4, HSPA4L, HSPA5, HSPA6, HSPA9, HSPB2, HSPB2-C11orf52, HSPB6, HSPB7, HSPD1, HTATIP2, HTATSF1, HTR2A, HTR7, HTR7P1, HTRA1, HTRA4, HYAL3, HYCC2,
HYKK, IARS1, IBTK, ICA1L, ICAM1, ICAM4, ID3, IDH3A, IDH3B, IDH3G, IDI1, IDNK, IDUA, IFFO2, IFI27L2, IFI30, IFI44, IFI44L, IFI6, IFIH1, IFIT1, IFIT2, IFNAR1, IFT172, IFT22,
IFT27, IFT38, IFT54, IFT56, IFT70A, IFT70B, IFT74, IFT81, IFT88, IFTAP, IGF2BP3, IGFBP6, IGSF11, IKBIP, IKBKB, IKBKG, IKZF2, IKZF5, IL10RB, IL17D, IL17RA, IL1B, IL1RAPL1, IL31RA, IL6ST,
IL7, ILF2, ILF3, IMMP1L, IMP4, IMPA1, IMPA2, INAFM1, INAVA, INCENP, ING2, ING3, ING4, ING5, INIP, INKA1, INO80, INO80B, INO80B-WBP1, INO80D, INPP4B, INPP5J, INPP5K, INPPL1, INSIG1,
INSIG2, INSR, INTS1, INTS10, INTS11, INTS12, INTS13, INTS14, INTS4, INTS7, INTS9, INVS, IP6K1, IPMK, IPO9, IQCB1, IQCH, IQGAP2, IQUB, IRAK1, IRAK1BP1, IRAK2, IRAK3, IRAK4, IRF2BP1,
IRF7, IRGQ, ISCA2, ISG20, ISG20L2, ISL2, ISOC1, IST1, ISY1, ISY1-RAB43, ISYNA1, ITFG1, ITGA2, ITGAV, ITGB3, ITGB3BP, ITGB8, ITPKC, ITPR1, ITPR3, ITSN2, IWS1, JAK1, JAK3, JAM2,
JCAD, JMJD1C, JMJD4, JMJD7, JMJD7-PLA2G4B, JOSD2, JPH2, JPT2, JPX, JRKL, KAT2A, KAT6A, KAT7, KATNIP, KBTBD2, KBTBD3, KBTBD4, KBTBD7, KBTBD8, KCNAB2, KCNC4, KCND1, KCNE3, KCNJ2, KCNJ6,
KCNJ8, KCNK1, KCNN2, KCNQ5, KCNT2, KCTD13, KCTD14, KCTD18, KCTD2, KCTD20, KCTD21, KCTD4, KCTD5, KCTD8, KCTD9, KDM1B, KDM4D, KDM6A, KDM6B, KDM7A, KDM8, KDSR, KGD4, KHDC1, KHDRBS3,
KIAA0040, KIAA0319, KIAA0319L, KIAA0513, KIAA0586, KIAA1191, KIAA1328, KIAA1549, KIAA1586, KIAA1614, KIAA1958, KICS2, KIF13B, KIF14, KIF17, KIF18A, KIF20A, KIF20B, KIF21A, KIF21B, KIF23, KIF26B, KIF27, KIF3B, KIF3C,
KIF4A, KIF5A, KIF6, KIF9, KIFAP3, KIRREL3-AS3, KIZ, KLC1, KLC4, KLF10, KLF11, KLF13, KLF4, KLHDC1, KLHDC3, KLHDC4, KLHL18, KLHL2, KLHL22, KLHL23, KLHL27, KLHL3, KLHL8, KMO, KMT2A,
KMT5A, KNDC1, KNL1, KPNA4, KPNB1, KPTN, KRABD1, KRABD4, KRAS, KRCC1, KRIT1, KRTAP1-5, KRTAP2-2, KRTCAP2, KTN1, KTN1-AS1, KYAT3, L2HGDH, L3MBTL1, L3MBTL2, LACC1, LAMA2, LAMTOR3, LAMTOR4, LAMTOR5,
LANCL1, LANCL2, LARP1B, LARP7, LARS1, LARS2, LAS1L, LCA5, LCLAT1, LDAF1, LDAH, LDB2, LDLRAD3, LDOC1, LEPR, LEPROTL1, LETM1, LETMD1, LHFPL1, LHPP, LHX4, LIF, LIG1, LIG3, LIMA1,
LIMCH1, LIMD1, LIMD2, LIMK1, LIMK2, LIN7B, LIN7C, LIN9, LINC00028, LINC00092, LINC00161, LINC00240, LINC00339, LINC00467, LINC00471, LINC00475, LINC00482, LINC00526, LINC00597, LINC00612, LINC00652, LINC00685, LINC01465, LINC01963, LINC02716,
LINC02817, LINC02880, LINS1, LIPT1, LIPT2, LLPH, LMAN1, LMBR1, LMBRD2, LMF1, LMF2, LMNTD1, LMNTD2, LMO7, LMTK2, LMTK3, LNP1, LNPEP, LNPK, LNX2, LOC100126784, LOC100128398, LOC100130451, LOC100130691, LOC100130880,
LOC100130950, LOC100130987, LOC100130992, LOC100131347, LOC100131496, LOC100131655, LOC100132356, LOC100133091, LOC100270746, LOC100270804, LOC100272217, LOC100287015, LOC100287036, LOC100287042, LOC100287846, LOC100287944, LOC100288069, LOC100288181, LOC100288974, LOC100289230, LOC100289361, LOC100289495, LOC100289511, LOC100289561, LOC100294362,
LOC100379224, LOC100499484, LOC100505715, LOC100506023, LOC100506083, LOC100506178, LOC100506314, LOC100506469, LOC100507053, LOC100507156, LOC100507250, LOC100507373, LOC100507462, LOC100507501, LOC100630923, LOC100652768, LOC148413, LOC148696, LOC148709, LOC150776, LOC220729, LOC257396, LOC283299, LOC283922, LOC284023,
LOC284648, LOC284798, LOC285074, LOC286059, LOC286238, LOC339529, LOC339803, LOC339874, LOC344967, LOC375196, LOC389705, LOC392232, LOC399815, LOC440028, LOC440700, LOC441242, LOC642846, LOC643542, LOC643733, LOC644145, LOC644656, LOC644838, LOC645513, LOC646626, LOC646762,
LOC646999, LOC647323, LOC648987, LOC652276, LOC728024, LOC728084, LOC728323, LOC728392, LOC728743, LOC728752, LOC728819, LOC729506, LOC730102, LOC81691, LOC91450, LOXL4, LPCAT3, LPCAT4, LPGAT1, LPIN1, LPIN3, LRATD2, LRBA, LRCH1, LRGUK,
LRIF1, LRIG2, LRP10, LRP12, LRP3, LRP4, LRPPRC, LRRC1, LRRC20, LRRC23, LRRC34, LRRC40, LRRC46, LRRC47, LRRC49, LRRC4C, LRRC57, LRRC58, LRRC71, LRRC75A, LRRC75B, LRRC8B, LRRC8E, LRRCC1, LRRFIP2,
LRRIQ1, LRRIQ3, LRRK1, LRRK2, LRRN4CL, LRSAM1, LRTOMT, LSG1, LSM1, LSM11, LSM14A, LSM14B, LSM3, LSM5, LTBP3, LTN1, LTV1, LURAP1, LY6E, LY6E-DT, LY6K, LY6S-AS1, LYAR, LYL1, LYN,
LYPLA2, LYRM2, LYRM4, LYRM9, LYSET, LYSMD1, LYSMD3, LYSMD4, LZTFL1, M6PR, MAB21L2, MACIR, MACO1, MACROD1, MAGED1, MAGEH1, MAGEL2, MAGI1, MAGI3, MAGOHB, MAIP1, MAK16, MALSU1, MAML1, MAN1A2,
MAN2B2, MAN2C1, MANBA, MANBAL, MANEA, MANSC1, MAP2, MAP2K2, MAP2K5, MAP2K6, MAP2K7, MAP3K10, MAP3K13, MAP3K3, MAP3K4, MAP4K3, MAP9, MAPK14, MAPK3, MAPK8IP3, MAPK9, MAPKAP1, MAPKBP1, MAPRE3, MAPT,
MARCHF4, MARCHF5, MARCHF7, MARCHF8, MARK3, MASP1, MAST2, MAT2A, MATN2, MATN3, MAU2, MAX, MBOAT1, MBTPS1, MBTPS2, MCC, MCCC1, MCCC2, MCEE, MCFD2, MCM10, MCM3, MCM4, MCM8, MCMDC2,
MCOLN1, MCPH1, MCRIP1, MCTS1, MCUB, MDH1B, MDM2, ME1, MECR, MED11, MED12, MED13L, MED14, MED16, MED23, MED29, MED30, MED31, MED6, MED7, MED9, MEG3, MEMO1, MEOX1, MERTK,
MESD, MESP1, MESP2, METAP1, METAP1D, METAP2, METTL1, METTL13, METTL15, METTL17, METTL18, METTL23, METTL25, METTL25B, METTL26, METTL2A, METTL2B, METTL6, METTL9, MEX3B, MFAP3, MFN1, MFN2, MFSD1, MFSD2B,
MFSD6, MFSD8, MGC72080, MGMT, MGP, MIB1, MIB2, MICAL1, MICAL3, MICOS10, MICOS10-NBL1, MICU2, MICU3, MID1IP1, MIEN1, MIER1, MIF4GD, MIGA1, MIMS1, MINDY3, MIPOL1, MIR1234, MIR1245A, MIR1281, MIR1284,
MIR152, MIR1538, MIR1539, MIR190A, MIR199B, MIR22, MIR2277, MIR30D, MIR3153, MIR3184, MIR320A, MIR330, MIR3606, MIR3652, MIR3656, MIR3661, MIR3936HG, MIR423, MIR425, MIR4289, MIR4453, MIR4453HG, MIR4466, MIR4479, MIR4497,
MIR4634, MIR4651, MIR4658, MIR4665, MIR4683, MIR4687, MIR4696, MIR4708, MIR4741, MIR4754, MIR4767, MIR4788, MIR4799, MIR596, MIR638, MIR639, MIR641, MIR718, MIR933, MIRLET7I, MIS12, MIS18A, MIS18BP1, MISO1, MITD1,
MIX23, MKKS, MLF1, MLH1, MLKL, MLLT10, MLPH, MLYCD, MMAA, MMAB, MMD, MMP16, MMUT, MN1, MND1, MOAP1, MOB1A, MOB3A, MOB4, MOCOS, MOCS1, MOCS2, MOCS3, MOGAT1, MON1B,
MOSMO, MOSPD2, MOV10, MPHOSPH10, MPI, MPLKIP, MPND, MPP1, MPP3, MPPE1, MPST, MPV17L2, MRE11, MREG, MRI1, MRM3, MRNIP, MROH8, MRPL1, MRPL12, MRPL13, MRPL15, MRPL16, MRPL2, MRPL20,
MRPL24, MRPL27, MRPL30, MRPL32, MRPL37, MRPL38, MRPL39, MRPL4, MRPL43, MRPL45, MRPL46, MRPL47, MRPL50, MRPL54, MRPL55, MRPL57, MRPL58, MRPL9, MRPS11, MRPS12, MRPS14, MRPS15, MRPS16, MRPS18A, MRPS18C
